# drug-induced hearing loss

Organism: Homo sapiens
Source: Rat Genome Database disease ontology annotations
Evidence codes: EXP inferred from experiment

A nonsyndromic deafness that is characterized by cochlear or vestibular dysfunction resulting in loss of hearing caused by drug ototoxicity.

Genes annotated directly (1):
- SIRT3 (sirtuin 3): EXP from CTD PMID:36800006

Further genes annotated to more specific terms (5):
- CAMK2B (calcium/calmodulin dependent protein kinase II beta)
- TRMU (tRNA mitochondrial 2-thiouridylase)
- GSK3B (glycogen synthase kinase 3 beta)
- CAT (catalase)
- CAMK2A (calcium/calmodulin dependent protein kinase II alpha)

Identifier: DOID:0070310
Synonyms: ototoxicity
Parent terms: is a nonsyndromic deafness
Child terms with annotated genes: aminoglycoside-induced deafness (1); Hearing Loss, Cisplatin-Induced (4)
